Ceratogyrus darlingi: curated Gene Ontology annotations
Source: UniProt-GOA
Evidence codes: EXP inferred from experiment

extracellular region (cellular component, GO:0005576)
- P0DL84 (Beta-theraphotoxin-Cd1a): located in, EXP PMID:28880874
